Organism: Homo sapiens
Source: Harmonizome dataset GAD Gene-Disease Associations
Set type: disease
Association: gene-disease associations curated from genetic association studies
Measurement: genetic association by data aggregation from genome-wide association and other genetic association studies

Genes (16):
- INSIG2 (insulin induced gene 2)
- UCP3 (uncoupling protein 3)
- UCP2 (uncoupling protein 2)
- RETN (resistin)
- FTO (FTO alpha-ketoglutarate dependent dioxygenase)
- CNR1 (cannabinoid receptor 1)
- MC4R (melanocortin 4 receptor)
- LEPR (leptin receptor)
- ADRB3 (adrenoceptor beta 3)
- ADIPOQ (adiponectin, C1Q and collagen domain containing)
- COMT (catechol-O-methyltransferase)
- NPY (neuropeptide Y)
- GNB3 (G protein subunit beta 3)
- LEP (leptin)
- CYP19A1 (cytochrome P450 family 19 subfamily A member 1)
- IL6 (interleukin 6)

Gene list: obesity; weight loss
disease cluster belonging to disease group metabolic (Genetic Association Database)
